Organism: Homo sapiens
Source: miEAA, NPInter mature

microRNAs (79):
hsa-miR-1915-3p hsa-miR-190b-5p hsa-miR-190a-5p hsa-miR-764 hsa-miR-1283 hsa-miR-7-1-3p hsa-miR-4324 hsa-miR-424-3p hsa-miR-561-3p hsa-miR-455-3p hsa-miR-503-5p hsa-miR-4329 hsa-miR-490-3p hsa-miR-103a-2-5p hsa-miR-15b-3p hsa-miR-302d-3p hsa-miR-302c-3p hsa-miR-3065-3p hsa-miR-34b-3p hsa-miR-150-3p hsa-miR-206 hsa-miR-4301 hsa-miR-449c-3p hsa-miR-338-3p hsa-miR-619-3p
hsa-miR-105-3p hsa-miR-4275 hsa-miR-374b-3p hsa-miR-501-3p hsa-miR-548x-3p hsa-miR-3133 hsa-miR-548d-3p hsa-miR-4254 hsa-miR-570-3p hsa-miR-944 hsa-miR-548u hsa-miR-607 hsa-miR-2355-5p hsa-miR-2116-3p hsa-miR-3121-3p hsa-miR-7-2-3p hsa-miR-195-3p hsa-miR-29b-2-5p hsa-miR-33a-3p hsa-miR-196b-3p hsa-miR-4307 hsa-miR-590-3p hsa-miR-1-3p hsa-miR-425-3p hsa-miR-16-1-3p
hsa-miR-1226-3p hsa-miR-497-3p hsa-miR-15a-3p hsa-miR-24-2-5p hsa-miR-604 hsa-miR-520d-3p hsa-miR-365a-3p hsa-miR-29c-3p hsa-miR-107 hsa-miR-4310 hsa-miR-6838-5p hsa-miR-152-3p hsa-miR-29a-3p hsa-miR-186-3p hsa-miR-524-3p hsa-miR-890 hsa-miR-466 hsa-miR-1909-3p hsa-miR-30c-2-3p hsa-miR-3140-3p hsa-miR-302b-3p hsa-miR-139-3p hsa-miR-888-3p hsa-miR-646 hsa-miR-613
hsa-miR-649 hsa-miR-647 hsa-miR-30c-1-3p hsa-miR-148a-3p

microRNA set: YRDC
